HB5 binding targets (part 1 of 3)
Arabidopsis thaliana, Plant Cistrome DAP-seq (O'Malley et al. 2016)

Family: HB
Product: homeobox protein 5
GEO sample: GSM1925331
Assay: DAP-seq on PCR-amplified, unmethylated leaf genomic DNA
Peaks: 21715
Target rule: peak summit from 1,000 bp upstream to 200 bp downstream of the gene start

Genes with a peak near their start (6826):
2-Cys Prx B, 4CL2, 5PTase12, 5PTASE13, A/N-InvB, AAE12, AAE5, AAK6, AAO2, AAP6, AAP8, AAPT2, AAT1, AATP1, ABA2, ABC4, ABCA10, ABCA2, ABCA5, ABCB1, ABCB17, ABCB22, ABCB3, ABCB4, ABCB6,
ABCB7, ABCC5, ABCC7, ABCC9, ABCE1, ABCF2, ABCG11, ABCG13, ABCG17, ABCG20, ABCG21, ABCG24, ABCG32, ABCG35, ABCG39, ABCG40, ABCG42, ABCI12, ABCI16, ABF1, ABI1, ABI2, ABIL1, ABIL2, ABIL3,
ABIL4, ABP1, ACA.l, ACA2, ACA3, ACA9, ACAT2, ACD11, ACD5, ACHT2, ACHT3, ACHT5, ACI1, ACL, ACL5, ACLA-1, ACO3, ACP4, ACR10, ACR12, ACR9, ACS, ACS11, ACS12, ACS5,
ACT12, ACT2, ACT3, ACT4, ADC2, ADCL, ADF1, ADF2, ADF3, ADF5, ADH1, ADPG1, ADR1-L3, ADT5, AFB2, AFP1, AFP2, AGAL1, AGB1, AGC1.5, AGD11, AGD2, AGL19, AGL23, AGL24,
AGL41, AGL42, AGL48, AGL49, AGL61, AGL62, AGL64, AGL78, AGL79, AGL80, AGL91, AGL95, AGL99, AGO4, AGO7, AGO9, AGP13, AGP14, AGP16, AGP18, AGP19, AGP2, AGP20, AGP24, AGP25,
AGP4, AGP40, AGP41, AGP7, AGP9, AHG11, AHL19, AHL20, AHP1, AHP2, AIF1, AIL7, AIM1, AIR3, AIR9, AIRP1, AIRP2, AK-HSDH II, AK3, AKN2, AKR2B, AKRP, AL7, ALA3, ALB3,
ALD1, ALDH10A8, ALDH2B7, ALE2, ALG10, ALMT12, ALMT9, ALPHA DOX2, ALPHA-SNAP2, ALY1, AMP1, AMR1, AMT1;3, AMT1;4, AMT1;5, AN, ANAC087, ANK, ANNAT1, ANNAT2, ANNAT3, ANT, ANT1, AOC1, AOC3,
AOP1, AOX1D, AP19, APC11, APC4, APD4, APE2, APEM9, APG12B, APK, APK1A, APK2A, APL2, APO3, APR3, APRR2, APRR8, APS1, APS4, APT1, APX1, ARA-2, ARA1, ARA12, ARAB-1,
ARABIDILLO-1, ARABIDILLO-2, ARAC5, ARAC9, ARASP, AREB3, ARF1, ARF19, ARF1A1C, ARF22, ARF9, ARFA1B, ARI14, ARI15, ARI7, ARIA, ARL, ARL2, ARLA1D, ARO1, ARO2, ARO3, ARP2, ARP5, ARP7,
ARPC1A, ARR11, ARSK1, ARV1, ASD2, ASE1, ASG1, ASG5, ASIL2, ASN1, ASN2, ASN3, ASP3, ASP4, ASP5, ASY1, AT-HF, At17.1, AT1G01073, AT1G01170, AT1G01240, AT1G01260, AT1G01300, AT1G01490, AT1G01500,
AT1G01540, AT1G01630, AT1G01830, AT1G01840, AT1G01880, AT1G01890, AT1G01930, AT1G01990, AT1G02020, AT1G02060, AT1G02080, AT1G02110, AT1G02210, AT1G02270, AT1G02290, AT1G02300, AT1G02320, AT1G02360, AT1G02370, AT1G02575, AT1G02710, AT1G02770, AT1G02810, AT1G02990, AT1G03010,
AT1G03030, AT1G03180, AT1G03220, AT1G03290, AT1G03350, AT1G03400, AT1G03520, AT1G03660, AT1G03710, AT1G03820, AT1G03890, AT1G03982, AT1G03990, AT1G04040, AT1G04171, AT1G04330, AT1G04360, AT1G04445, AT1G04501, AT1G04540, AT1G04625, AT1G04650, AT1G04680, AT1G04720, AT1G04780,
AT1G04790, AT1G04800, AT1G04810, AT1G04830, AT1G05090, AT1G05290, AT1G05291, AT1G05310, AT1G05320, AT1G05380, AT1G05450, AT1G05575, AT1G05650, AT1G05660, AT1G05870, AT1G05925, AT1G05930, AT1G05950, AT1G05970, AT1G05990, AT1G06000, AT1G06010, AT1G06120, AT1G06135, AT1G06137,
AT1G06210, AT1G06330, AT1G06440, AT1G06450, AT1G06470, AT1G06500, AT1G06540, AT1G06830, AT1G06840, AT1G06990, AT1G07190, AT1G07210, AT1G07300, AT1G07440, AT1G07450, AT1G07460, AT1G07470, AT1G07485, AT1G07550, AT1G07560, AT1G07580, AT1G07650, AT1G07700, AT1G07795, AT1G07820,
AT1G07830, AT1G07840, AT1G07885, AT1G07920, AT1G07940, AT1G07985, AT1G08120, AT1G08165, AT1G08340, AT1G08580, AT1G08590, AT1G08592, AT1G08610, AT1G08760, AT1G08870, AT1G08890, AT1G08910, AT1G08940, AT1G09010, AT1G09195, AT1G09310, AT1G09390, AT1G09440, AT1G09500, AT1G09510,
AT1G09645, AT1G09740, AT1G09794, AT1G09935, AT1G10000, AT1G10090, AT1G10110, AT1G10140, AT1G10190, AT1G10350, AT1G10490, AT1G10530, AT1G10580, AT1G10585, AT1G10640, AT1G10740, AT1G10850, AT1G10880, AT1G10890, AT1G10900, AT1G10990, AT1G11010, AT1G11020, AT1G11185, AT1G11340,
AT1G11360, AT1G11370, AT1G11380, AT1G11410, AT1G11440, AT1G11550, AT1G11560, AT1G11710, AT1G11925, AT1G11960, AT1G11970, AT1G12015, AT1G12020, AT1G12310, AT1G12320, AT1G12390, AT1G12490, AT1G12500, AT1G12530, AT1G12540, AT1G12570, AT1G12665, AT1G12672, AT1G12870, AT1G12938,
AT1G12990, AT1G13130, AT1G13390, AT1G13410, AT1G13448, AT1G13610, AT1G13630, AT1G13635, AT1G13670, AT1G13680, AT1G13755, AT1G13930, AT1G14040, AT1G14048, AT1G14060, AT1G14070, AT1G14170, AT1G14180, AT1G14185, AT1G14190, AT1G14240, AT1G14300, AT1G14430, AT1G14460, AT1G14470,
AT1G14480, AT1G14550, AT1G14630, AT1G14670, AT1G14686, AT1G14688, AT1G14710, AT1G14910, AT1G14940, AT1G14960, AT1G14990, AT1G15002, AT1G15010, AT1G15090, AT1G15120, AT1G15350, AT1G15400, AT1G15470, AT1G15610, AT1G15620, AT1G15630, AT1G15640, AT1G15770, AT1G15840, AT1G15860,
AT1G15870, AT1G15930, AT1G15940, AT1G16000, AT1G16020, AT1G16180, AT1G16225, AT1G16510, AT1G16560, AT1G16670, AT1G16800, AT1G16810, AT1G16840, AT1G16850, AT1G16858, AT1G16860, AT1G16950, AT1G17080, AT1G17285, AT1G17345, AT1G17400, AT1G17630, AT1G17744, AT1G17960, AT1G17970,
AT1G18280, AT1G18390, AT1G18735, AT1G18760, AT1G18820, AT1G18850, AT1G18871, AT1G18900, AT1G19000, AT1G19086, AT1G19110, AT1G19160, AT1G19170, AT1G19190, AT1G19230, AT1G19240, AT1G19330, AT1G19340, AT1G19373, AT1G19376, AT1G19380, AT1G19397, AT1G19450, AT1G19460, AT1G19490,
AT1G19600, AT1G19620, AT1G19680, AT1G19690, AT1G19710, AT1G19720, AT1G19740, AT1G19835, AT1G19900, AT1G19960, AT1G19968, AT1G19970, AT1G19980, AT1G20040, AT1G20135, AT1G20225, AT1G20230, AT1G20240, AT1G20250, AT1G20310, AT1G20410, AT1G20430, AT1G20480, AT1G20530, AT1G20550,
AT1G20580, AT1G20691, AT1G20735, AT1G20740, AT1G20795, AT1G20823, AT1G20940, AT1G20950, AT1G20970, AT1G21000, AT1G21060, AT1G21070, AT1G21090, AT1G21370, AT1G21400, AT1G21528, AT1G21630, AT1G21660, AT1G21670, AT1G21680, AT1G21695, AT1G21730, AT1G21770, AT1G21830, AT1G21975,
AT1G22065, AT1G22067, AT1G22080, AT1G22100, AT1G22160, AT1G22170, AT1G22190, AT1G22230, AT1G22250, AT1G22440, AT1G22480, AT1G22510, AT1G22550, AT1G22610, AT1G22670, AT1G22767, AT1G22790, AT1G22870, AT1G22885, AT1G22930, AT1G22960, AT1G23050, AT1G23052, AT1G23074, AT1G23120,
AT1G23149, AT1G23150, AT1G23160, AT1G23205, AT1G23220, AT1G23240, AT1G23390, AT1G23570, AT1G23580, AT1G23720, AT1G23770, AT1G23910, AT1G23940, AT1G23970, AT1G24000, AT1G24030, AT1G24060, AT1G24062, AT1G24080, AT1G24130, AT1G24270, AT1G24405, AT1G24480, AT1G24485, AT1G24530,
AT1G24577, AT1G24620, AT1G24650, AT1G25230, AT1G25320, AT1G25375, AT1G25390, AT1G25500, AT1G25988, AT1G26190, AT1G26218, AT1G26270, AT1G26300, AT1G26370, AT1G26400, AT1G26620, AT1G26680, AT1G26773, AT1G26790, AT1G26795, AT1G26796, AT1G26797, AT1G26799, AT1G26800, AT1G26815,
AT1G26880, AT1G26890, AT1G27008, AT1G27020, AT1G27030, AT1G27050, AT1G27100, AT1G27200, AT1G27220, AT1G27300, AT1G27330, AT1G27530, AT1G27540, AT1G27670, AT1G27700, AT1G27710, AT1G27850, AT1G28100, AT1G28160, AT1G28180, AT1G28190, AT1G28240, AT1G28304, AT1G28306, AT1G28390,
AT1G28395, AT1G28500, AT1G28570, AT1G28580, AT1G28695, AT1G28710, AT1G28730, AT1G28740, AT1G28750, AT1G28770, AT1G28780, AT1G28790, AT1G29000, AT1G29010, AT1G29025, AT1G29090, AT1G29179, AT1G29195, AT1G29240, AT1G29430, AT1G29550, AT1G29570, AT1G29620, AT1G29640, AT1G29660,
AT1G29780, AT1G29840, AT1G30016, AT1G30020, AT1G30070, AT1G30090, AT1G30130, AT1G30190, AT1G30280, AT1G30350, AT1G30473, AT1G30600, AT1G30660, AT1G30690, AT1G30710, AT1G30760, AT1G30800, AT1G30820, AT1G30830, AT1G30910, AT1G30930, AT1G30974, AT1G31090, AT1G31163, AT1G31370,
AT1G31430, AT1G31530, AT1G31710, AT1G31720, AT1G31730, AT1G31750, AT1G31780, AT1G31875, AT1G31940, AT1G32090, AT1G32190, AT1G32225, AT1G32290, AT1G32583, AT1G32585, AT1G32610, AT1G32620, AT1G32690, AT1G32700, AT1G32720, AT1G32910, AT1G32930, AT1G32950, AT1G32970, AT1G32975,
AT1G33080, AT1G33230, AT1G33250, AT1G33470, AT1G33680, AT1G33770, AT1G33811, AT1G33850, AT1G33890, AT1G34110, AT1G34200, AT1G34220, AT1G34320, AT1G34360, AT1G34380, AT1G34392, AT1G35250, AT1G35330, AT1G35461, AT1G35660, AT1G35780, AT1G36095, AT1G36390, AT1G36622, AT1G36940,
AT1G36950, AT1G37162, AT1G38790, AT1G42120, AT1G42525, AT1G42710, AT1G42960, AT1G42980, AT1G43000, AT1G43005, AT1G43020, AT1G43040, AT1G43320, AT1G43330, AT1G43580, AT1G43667, AT1G43765, AT1G44010, AT1G44030, AT1G44094, AT1G44160, AT1G44180, AT1G44191, AT1G44542, AT1G44608,
AT1G44674, AT1G44810, AT1G44941, AT1G45010, AT1G45163, AT1G45230, AT1G45238, AT1G45240, AT1G45243, AT1G45545, AT1G47278, AT1G47300, AT1G47380, AT1G47410, AT1G47610, AT1G47830, AT1G47946, AT1G47970, AT1G48070, AT1G48080, AT1G48145, AT1G48150, AT1G48190, AT1G48195, AT1G48280,
AT1G48490, AT1G48530, AT1G48540, AT1G48660, AT1G48690, AT1G48698, AT1G48730, AT1G48800, AT1G48953, AT1G48960, AT1G49000, AT1G49020, AT1G49030, AT1G49032, AT1G49210, AT1G49290, AT1G49310, AT1G49420, AT1G49460, AT1G49500, AT1G49580, AT1G49680, AT1G49730, AT1G49740, AT1G49870,
AT1G49952, AT1G49960, AT1G50100, AT1G50120, AT1G50290, AT1G50380, AT1G50590, AT1G50603, AT1G50630, AT1G50650, AT1G50740, AT1G50750, AT1G50830, AT1G50870, AT1G50910, AT1G50930, AT1G51030, AT1G51035, AT1G51090, AT1G51120, AT1G51230, AT1G51320, AT1G51330, AT1G51402, AT1G51440,
AT1G51540, AT1G51550, AT1G51645, AT1G51805, AT1G51850, AT1G52000, AT1G52050, AT1G52140, AT1G52190, AT1G52200, AT1G52270, AT1G52325, AT1G52330, AT1G52420, AT1G52440, AT1G52450, AT1G52470, AT1G52540, AT1G52670, AT1G52710, AT1G52720, AT1G52750, AT1G52810, AT1G52820, AT1G52855,
AT1G52990, AT1G53040, AT1G53060, AT1G53100, AT1G53110, AT1G53180, AT1G53210, AT1G53380, AT1G53400, AT1G53420, AT1G53460, AT1G53541, AT1G53542, AT1G53543, AT1G53560, AT1G53600, AT1G53635, AT1G53640, AT1G53690, AT1G53930, AT1G53935, AT1G53950, AT1G53980, AT1G54010, AT1G54020,
AT1G54070, AT1G54110, AT1G54120, AT1G54420, AT1G54460, AT1G54500, AT1G54610, AT1G54640, AT1G54680, AT1G54790, AT1G54880, AT1G54920, AT1G54930, AT1G54950, AT1G55045, AT1G55210, AT1G55220, AT1G55230, AT1G55240, AT1G55260, AT1G55270, AT1G55360, AT1G55430, AT1G55450, AT1G55460,
AT1G55546, AT1G55550, AT1G55590, AT1G55615, AT1G55680, AT1G55840, AT1G56020, AT1G56050, AT1G56085, AT1G56120, AT1G56145, AT1G56150, AT1G56220, AT1G56230, AT1G56233, AT1G56345, AT1G56385, AT1G56620, AT1G56700, AT1G57580, AT1G57600, AT1G57770, AT1G57777, AT1G57780, AT1G57790,
AT1G57830, AT1G57906, AT1G57980, AT1G58120, AT1G58122, AT1G58150, AT1G58230, AT1G58265, AT1G58390, AT1G58410, AT1G58420, AT1G58602, AT1G59690, AT1G59833, AT1G59835, AT1G59865, AT1G59880, AT1G59885, AT1G59910, AT1G59950, AT1G60060, AT1G60200, AT1G60320, AT1G60505, AT1G60580,
AT1G60590, AT1G60630, AT1G60680, AT1G60690, AT1G60730, AT1G60740, AT1G60760, AT1G60783, AT1G60900, AT1G60913, AT1G60995, AT1G61050, AT1G61100, AT1G61150, AT1G61170, AT1G61180, AT1G61200, AT1G61280, AT1G61420, AT1G61480, AT1G61500, AT1G61660, AT1G61667, AT1G61670, AT1G61710,
AT1G61840, AT1G61850, AT1G61900, AT1G61920, AT1G62050, AT1G62190, AT1G62210, AT1G62250, AT1G62290, AT1G62301, AT1G62310, AT1G62370, AT1G62420, AT1G62421, AT1G62690, AT1G62760, AT1G62820, AT1G62863, AT1G62870, AT1G62880, AT1G62950, AT1G62981, AT1G63010, AT1G63105, AT1G63210,
AT1G63290, AT1G63340, AT1G63510, AT1G63520, AT1G63590, AT1G63600, AT1G63640, AT1G63720, AT1G63740, AT1G63750, AT1G63770, AT1G63850, AT1G63960, AT1G64107, AT1G64210, AT1G64235, AT1G64340, AT1G64355, AT1G64370, AT1G64380, AT1G64385, AT1G64405, AT1G64470, AT1G64490, AT1G64530,
AT1G64590, AT1G64618, AT1G64710, AT1G64800, AT1G64910, AT1G64920, AT1G65000, AT1G65070, AT1G65180, AT1G65352, AT1G65484, AT1G65486, AT1G65830, AT1G65870, AT1G65900, AT1G65907, AT1G66045, AT1G66110, AT1G66360, AT1G66440, AT1G66480, AT1G66540, AT1G66660, AT1G66720, AT1G66790,
AT1G66800, AT1G66830, AT1G66852, AT1G66880, AT1G66900, AT1G66920, AT1G66940, AT1G67000, AT1G67020, AT1G67035, AT1G67150, AT1G67210, AT1G67270, AT1G67325, AT1G67328, AT1G67330, AT1G67390, AT1G67430, AT1G67450, AT1G67455, AT1G67510, AT1G67580, AT1G67590, AT1G67760, AT1G67780,
AT1G67820, AT1G67910, AT1G68030, AT1G68040, AT1G68160, AT1G68180, AT1G68200, AT1G68220, AT1G68230, AT1G68260, AT1G68410, AT1G68420, AT1G68440, AT1G68500, AT1G68568, AT1G68600, AT1G68620, AT1G68630, AT1G68710, AT1G68770, AT1G68810, AT1G68820, AT1G68862, AT1G68907, AT1G68920,
AT1G68935, AT1G69080, AT1G69090, AT1G69100, AT1G69150, AT1G69190, AT1G69520, AT1G69523, AT1G69526, AT1G69580, AT1G69660, AT1G69710, AT1G69790, AT1G69800, AT1G69825, AT1G69900, AT1G69910, AT1G70000, AT1G70030, AT1G70110, AT1G70120, AT1G70160, AT1G70190, AT1G70200, AT1G70220,
AT1G70250, AT1G70380, AT1G70450, AT1G70470, AT1G70500, AT1G70581, AT1G70620, AT1G70640, AT1G70740, AT1G70790, AT1G70880, AT1G70900, AT1G70990, AT1G71110, AT1G71235, AT1G71320, AT1G71360, AT1G71450, AT1G71480, AT1G71691, AT1G71710, AT1G71865, AT1G71866, AT1G71980, AT1G72130,
AT1G72140, AT1G72200, AT1G72230, AT1G72240, AT1G72250, AT1G72350, AT1G72420, AT1G72460, AT1G72480, AT1G72510, AT1G72600, AT1G72620, AT1G72640, AT1G72690, AT1G72760, AT1G72810, AT1G72870, AT1G72880, AT1G73066, AT1G73110, AT1G73120, AT1G73200, AT1G73340, AT1G73380, AT1G73480,
AT1G73510, AT1G73530, AT1G73560, AT1G73570, AT1G73580, AT1G73600, AT1G73620, AT1G73660, AT1G73740, AT1G73750, AT1G73875, AT1G73920, AT1G74280, AT1G74320, AT1G74330, AT1G74450, AT1G74458, AT1G74490, AT1G74770, AT1G74780, AT1G74790, AT1G74830, AT1G74940, AT1G74990, AT1G75090,
AT1G75260, AT1G75300, AT1G75360, AT1G75420, AT1G75530, AT1G75590, AT1G75717, AT1G75760, AT1G75770, AT1G75800, AT1G75870, AT1G75880, AT1G75960, AT1G76010, AT1G76050, AT1G76065, AT1G76070, AT1G76110, AT1G76170, AT1G76200, AT1G76210, AT1G76230, AT1G76240, AT1G76280, AT1G76360,
AT1G76460, AT1G76510, AT1G76550, AT1G76590, AT1G76640, AT1G76670, AT1G76720, AT1G76810, AT1G76820, AT1G76840, AT1G76955, AT1G76960, AT1G76970, AT1G76980, AT1G77010, AT1G77020, AT1G77100, AT1G77190, AT1G77220, AT1G77280, AT1G77290, AT1G77500, AT1G77525, AT1G77580, AT1G77600,
AT1G77650, AT1G77700, AT1G77780, AT1G77790, AT1G77800, AT1G77815, AT1G77830, AT1G77840, AT1G77932, AT1G77960, AT1G77992, AT1G78030, AT1G78040, AT1G78070, AT1G78140, AT1G78150, AT1G78170, AT1G78230, AT1G78260, AT1G78265, AT1G78310, AT1G78400, AT1G78410, AT1G78460, AT1G78470,
AT1G78480, AT1G78560, AT1G78750, AT1G78800, AT1G78810, AT1G78840, AT1G78922, AT1G78940, AT1G79010, AT1G79060, AT1G79150, AT1G79160, AT1G79170, AT1G79470, AT1G79520, AT1G79529, AT1G79570, AT1G79620, AT1G79910, AT1G80120, AT1G80133, AT1G80200, AT1G80220, AT1G80320, AT1G80450,
AT1G80470, AT1G80500, AT1G80520, AT1G80570, AT1G80580, AT1G80880, AT1G80910, AT1G80930, AT1G80940, AT1G80970, AT2G01023, AT2G01260, AT2G01275, AT2G01300, AT2G01310, AT2G01330, AT2G01480, AT2G01540, AT2G01560, AT2G01600, AT2G01610, AT2G01680, AT2G01690, AT2G01820, AT2G01870,
AT2G01900, AT2G02060, AT2G02103, AT2G02148, AT2G02400, AT2G02515, AT2G02520, AT2G02610, AT2G02640, AT2G02680, AT2G02700, AT2G02720, AT2G02730, AT2G02835, AT2G02840, AT2G02960, AT2G03010, AT2G03240, AT2G03310, AT2G03320, AT2G03330, AT2G03350, AT2G03370, AT2G03380, AT2G03470,
AT2G03505, AT2G03510, AT2G03550, AT2G03560, AT2G03570, AT2G03610, AT2G03770, AT2G03780, AT2G03980, AT2G04031, AT2G04045, AT2G04060, AT2G04080, AT2G04090, AT2G04100, AT2G04115, AT2G04170, AT2G04280, AT2G04360, AT2G04675, AT2G04680, AT2G04800, AT2G04810, AT2G04850, AT2G04900,
AT2G05220, AT2G05310, AT2G05320, AT2G05500, AT2G05510, AT2G05632, AT2G05635, AT2G05642, AT2G05812, AT2G05830, AT2G05970, AT2G06500, AT2G07020, AT2G07240, AT2G07290, AT2G07310, AT2G08986, AT2G09388, AT2G10260, AT2G10450, AT2G10537, AT2G10602, AT2G10921, AT2G10930, AT2G11200,
AT2G11778, AT2G11851, AT2G11891, AT2G12290, AT2G12400, AT2G12462, AT2G12475, AT2G12646, AT2G12945, AT2G13126, AT2G13150, AT2G13290, AT2G13630, AT2G13660, AT2G13900, AT2G14000, AT2G14060, AT2G14070, AT2G14285, AT2G14390, AT2G14520, AT2G14710, AT2G14760, AT2G14830, AT2G14846,
AT2G14870, AT2G14880, AT2G14910, AT2G15020, AT2G15025, AT2G15029, AT2G15260, AT2G15292, AT2G15318, AT2G15320, AT2G15340, AT2G15610, AT2G15640, AT2G15740, AT2G15770, AT2G15950, AT2G16015, AT2G16385, AT2G16405, AT2G16450, AT2G16460, AT2G16730, AT2G16790, AT2G16800, AT2G16980,
AT2G17150, AT2G17160, AT2G17280, AT2G17295, AT2G17300, AT2G17320, AT2G17500, AT2G17530, AT2G17590, AT2G17600, AT2G17630, AT2G17680, AT2G17710, AT2G17740, AT2G17787, AT2G17830, AT2G17880, AT2G17920, AT2G18010, AT2G18140, AT2G18162, AT2G18200, AT2G18210, AT2G18330, AT2G18360,
AT2G18370, AT2G18400, AT2G18490, AT2G18530, AT2G18540, AT2G18590, AT2G18680, AT2G18721, AT2G18770, AT2G18780, AT2G18810, AT2G18970, AT2G18980, AT2G19010, AT2G19050, AT2G19160, AT2G19340, AT2G19410, AT2G19420, AT2G19460, AT2G19650, AT2G19780, AT2G19893, AT2G20030, AT2G20070,
AT2G20080, AT2G20150, AT2G20170, AT2G20280, AT2G20420, AT2G20463, AT2G20465, AT2G20470, AT2G20613, AT2G20720, AT2G21045, AT2G21100, AT2G21110, AT2G21210, AT2G21220, AT2G21340, AT2G21465, AT2G21550, AT2G21640, AT2G21760, AT2G21820, AT2G21830, AT2G21850, AT2G22060, AT2G22080,
AT2G22122, AT2G22145, AT2G22160, AT2G22220, AT2G22420, AT2G22440, AT2G22460, AT2G22520, AT2G22530, AT2G22750, AT2G22760, AT2G22795, AT2G22880, AT2G22890, AT2G22930, AT2G22955, AT2G23020, AT2G23060, AT2G23118, AT2G23142, AT2G23148, AT2G23171, AT2G23200, AT2G23210, AT2G23300,
AT2G23360, AT2G23650, AT2G23755, AT2G23834, AT2G23985, AT2G24020, AT2G24040, AT2G24240, AT2G24255, AT2G24340, AT2G24530, AT2G24545, AT2G24550, AT2G24600, AT2G24615, AT2G24755, AT2G24860, AT2G24880, AT2G25150, AT2G25185, AT2G25210, AT2G25220, AT2G25260, AT2G25270, AT2G25310,
AT2G25312, AT2G25330, AT2G25370, AT2G25482, AT2G25605, AT2G25640, AT2G25697, AT2G25720, AT2G25790, AT2G25890, AT2G25910, AT2G25950, AT2G25964, AT2G25980, AT2G25990, AT2G26100, AT2G26160, AT2G26200, AT2G26380, AT2G26440, AT2G26490, AT2G26600, AT2G26610, AT2G26695, AT2G26720,
AT2G26730, AT2G26780, AT2G27180, AT2G27270, AT2G27360, AT2G27385, AT2G27390, AT2G27420, AT2G27460, AT2G27500, AT2G27505, AT2G27535, AT2G27660, AT2G27800, AT2G27830, AT2G27950, AT2G28040, AT2G28060, AT2G28150, AT2G28200, AT2G28220, AT2G28315, AT2G28360, AT2G28370, AT2G28410,
AT2G28426, AT2G28671, AT2G28690, AT2G28725, AT2G28960, AT2G28970, AT2G28990, AT2G29250, AT2G29310, AT2G29360, AT2G29620, AT2G29654, AT2G29660, AT2G29679, AT2G29790, AT2G30032, AT2G30220, AT2G30230, AT2G30350, AT2G30362, AT2G30430, AT2G30480, AT2G30550, AT2G30560, AT2G30615,
AT2G30620, AT2G30660, AT2G30700, AT2G30840, AT2G30850, AT2G30930, AT2G30940, AT2G30990, AT2G31035, AT2G31090, AT2G31215, AT2G31218, AT2G31220, AT2G31271, AT2G31370, AT2G31432, AT2G31540, AT2G31560, AT2G31690, AT2G31730, AT2G31740, AT2G31800, AT2G31810, AT2G31862, AT2G31902,
AT2G31920, AT2G31930, AT2G31990, AT2G32240, AT2G32280, AT2G32315, AT2G32450, AT2G32487, AT2G32580, AT2G32600, AT2G32630, AT2G32650, AT2G32760, AT2G32785, AT2G32795, AT2G32905, AT2G32970, AT2G33180, AT2G33260, AT2G33430, AT2G33490, AT2G33710, AT2G33780, AT2G33793, AT2G33830,
AT2G33845, AT2G33847, AT2G33855, AT2G33900, AT2G33970, AT2G34080, AT2G34110, AT2G34170, AT2G34185, AT2G34210, AT2G34315, AT2G34340, AT2G34355, AT2G34480, AT2G34530, AT2G34540, AT2G34580, AT2G34585, AT2G34610, AT2G34620, AT2G34730, AT2G34750, AT2G34820, AT2G35070, AT2G35170,
AT2G35208, AT2G35250, AT2G35260, AT2G35280, AT2G35290, AT2G35310, AT2G35380, AT2G35615, AT2G35637, AT2G35760, AT2G35765, AT2G35820, AT2G35830, AT2G35840, AT2G35859, AT2G35880, AT2G35910, AT2G35920, AT2G36026, AT2G36053, AT2G36090, AT2G36170, AT2G36210, AT2G36255, AT2G36260,
AT2G36325, AT2G36330, AT2G36370, AT2G36430, AT2G36440, AT2G36480, AT2G36485, AT2G36540, AT2G36550, AT2G36570, AT2G36571, AT2G36580, AT2G36630, AT2G36632, AT2G36650, AT2G36700, AT2G36720, AT2G36730, AT2G36780, AT2G36792, AT2G36810, AT2G36815, AT2G36860, AT2G36885, AT2G36916,
AT2G36920, AT2G36930, AT2G36940, AT2G36980, AT2G37130, AT2G37140, AT2G37190, AT2G37200, AT2G37240, AT2G37290, AT2G37400, AT2G37435, AT2G37440, AT2G37580, AT2G37600, AT2G37650, AT2G37730, AT2G37750, AT2G37840, AT2G37910, AT2G37960, AT2G37975, AT2G38000, AT2G38010, AT2G38180,
AT2G38240, AT2G38410, AT2G38420, AT2G38450, AT2G38480, AT2G38570, AT2G38590, AT2G38790, AT2G38830, AT2G38970, AT2G39000, AT2G39040, AT2G39130, AT2G39320, AT2G39390, AT2G39400, AT2G39440, AT2G39445, AT2G39520, AT2G39560, AT2G39640, AT2G39855, AT2G39865, AT2G39870, AT2G39920,
AT2G39960, AT2G39975, AT2G40050, AT2G40070, AT2G40081, AT2G40110, AT2G40200, AT2G40205, AT2G40250, AT2G40270, AT2G40280, AT2G40360, AT2G40390, AT2G40430, AT2G40480, AT2G40530, AT2G40560, AT2G40570, AT2G40590, AT2G40640, AT2G40820, AT2G40860, AT2G40980, AT2G40995, AT2G41120,
AT2G41130, AT2G41160, AT2G41312, AT2G41445, AT2G41475, AT2G41480, AT2G41590, AT2G41600, AT2G41610, AT2G41670, AT2G41710, AT2G41810, AT2G41840, AT2G41890, AT2G41910, AT2G41970, AT2G41980, AT2G41990, AT2G42030, AT2G42060, AT2G42100, AT2G42140, AT2G42150, AT2G42170, AT2G42240,
AT2G42310, AT2G42425, AT2G42480, AT2G42485, AT2G42670, AT2G42760, AT2G42930, AT2G42940, AT2G42950, AT2G42955, AT2G42970, AT2G42975, AT2G42990, AT2G43018, AT2G43200, AT2G43255, AT2G43261, AT2G43310, AT2G43320, AT2G43340, AT2G43445, AT2G43470, AT2G43480, AT2G43490, AT2G43560,
AT2G43590, AT2G43600, AT2G43610, AT2G43660, AT2G43670, AT2G43690, AT2G43720, AT2G43730, AT2G43740, AT2G43800, AT2G43850, AT2G43860, AT2G43880, AT2G43890, AT2G44120, AT2G44198, AT2G44220, AT2G44230, AT2G44300, AT2G44304, AT2G44310, AT2G44340, AT2G44370, AT2G44380, AT2G44410,
AT2G44500, AT2G44600, AT2G44920, AT2G44925, AT2G45040, AT2G45460, AT2G45610, AT2G45630, AT2G45720, AT2G45810, AT2G45820, AT2G45870, AT2G45920, AT2G45990, AT2G46040, AT2G46050, AT2G46060, AT2G46150, AT2G46170, AT2G46220, AT2G46320, AT2G46375, AT2G46420, AT2G46490, AT2G46535,
AT2G46550, AT2G46600, AT2G46630, AT2G46640, AT2G46662, AT2G46780, AT2G46787, AT2G46890, AT2G46915, AT2G46940, AT2G47150, AT2G47360, AT2G47440, AT2G47485, AT2G47530, AT2G47540, AT2G47550, AT2G47560, AT2G47670, AT2G47790, AT2G47880, AT2G48000, AT2G48030, AT2G48060, AT3G01190,
AT3G01202, AT3G01230, AT3G01260, AT3G01300, AT3G01329, AT3G01513, AT3G01560, AT3G01720, AT3G01730, AT3G01740, AT3G01750, AT3G01810, AT3G01890, AT3G01930, AT3G02010, AT3G02030, AT3G02160, AT3G02220, AT3G02315, AT3G02670, AT3G02740, AT3G02750, AT3G02770, AT3G02960, AT3G03000
